Organism: Drosophila melanogaster
Source: Gene Ontology annotations
Aspect: biological process
Evidence codes: IBA biological aspect of ancestor; IMP mutant phenotype

Genes annotated directly (3):
- MBD-like (Methyl-CpG binding domain protein-like): involved in, IBA
- Mt2 (Methyltransferase 2): involved in, IMP PMID:19412177
- Su(z)12 (Su(z)12): involved in, IBA

GO term: DNA methylation-dependent constitutive heterochromatin formation
Formation of constitutive heterochromatin by a pathway that includes methylation of genomic DNA such as CpG islands.
Identifier: GO:0006346
Synonyms: DNA methylation-dependent heterochromatin assembly; DNA methylation-dependent heterochromatin formation
Parent terms: is a constitutive heterochromatin formation
